# PMC7098175 F2

Organism: Homo sapiens
Source: Enrichr library PFOCR Pathways 2023
Set type: genes read from a pathway figure of a published paper
Resource: https://pfocr.wikipathways.org/

Genes (18):
CDK4 LAP3 MMP2 BAD MTOR CDK2 SKP2 CTLA4 MYC EIF2A FOXM1 MMP9 BCL2 HIF1A NOTCH1 STAT3 BAX ATF6

Study: PMC7098175
